# double-strand break repair (GO:0006302)

Organism: Homo sapiens
Source: miEAA, GO Annotations indirect mature

microRNAs (907):
hsa-let-7a-5p, hsa-let-7b-5p, hsa-let-7c-5p, hsa-let-7d-5p, hsa-let-7e-5p, hsa-let-7f-5p, hsa-let-7g-5p, hsa-let-7i-5p, hsa-miR-1-3p, hsa-miR-100-5p, hsa-miR-101-3p, hsa-miR-101-5p, hsa-miR-103a-3p, hsa-miR-106a-5p, hsa-miR-106b-3p, hsa-miR-106b-5p, hsa-miR-107, hsa-miR-10b-5p, hsa-miR-1182, hsa-miR-1184, hsa-miR-1200, hsa-miR-1203, hsa-miR-1205, hsa-miR-1206, hsa-miR-122-5p,
hsa-miR-1225-3p, hsa-miR-1225-5p, hsa-miR-1226-5p, hsa-miR-1228-3p, hsa-miR-1229-3p, hsa-miR-1229-5p, hsa-miR-122b-3p, hsa-miR-122b-5p, hsa-miR-1233-5p, hsa-miR-1237-5p, hsa-miR-124-3p, hsa-miR-1245a, hsa-miR-1245b-3p, hsa-miR-1247-3p, hsa-miR-1252-3p, hsa-miR-1252-5p, hsa-miR-1253, hsa-miR-1255a, hsa-miR-1255b-5p, hsa-miR-125a-3p, hsa-miR-125b-2-3p, hsa-miR-125b-5p, hsa-miR-1260a, hsa-miR-1264, hsa-miR-1266-5p,
hsa-miR-1271-3p, hsa-miR-1277-5p, hsa-miR-1279, hsa-miR-128-3p, hsa-miR-1285-3p, hsa-miR-1287-5p, hsa-miR-129-1-3p, hsa-miR-129-2-3p, hsa-miR-129-5p, hsa-miR-1292-5p, hsa-miR-1295b-3p, hsa-miR-1295b-5p, hsa-miR-1296-3p, hsa-miR-1296-5p, hsa-miR-1297, hsa-miR-1301-3p, hsa-miR-1303, hsa-miR-1304-3p, hsa-miR-1305, hsa-miR-1306-5p, hsa-miR-1307-3p, hsa-miR-130a-3p, hsa-miR-130b-3p, hsa-miR-130b-5p, hsa-miR-132-3p,
hsa-miR-1323, hsa-miR-1324, hsa-miR-133a-3p, hsa-miR-133a-5p, hsa-miR-133b, hsa-miR-135a-5p, hsa-miR-135b-5p, hsa-miR-137-3p, hsa-miR-138-5p, hsa-miR-140-5p, hsa-miR-141-5p, hsa-miR-142-3p, hsa-miR-143-5p, hsa-miR-144-3p, hsa-miR-1468-3p, hsa-miR-146a-5p, hsa-miR-148a-3p, hsa-miR-149-5p, hsa-miR-150-5p, hsa-miR-153-5p, hsa-miR-155-5p, hsa-miR-15a-5p, hsa-miR-15b-5p, hsa-miR-16-2-3p, hsa-miR-16-5p,
hsa-miR-17-3p, hsa-miR-17-5p, hsa-miR-181a-5p, hsa-miR-181b-5p, hsa-miR-181c-5p, hsa-miR-181d-5p, hsa-miR-182-5p, hsa-miR-1827, hsa-miR-183-5p, hsa-miR-185-3p, hsa-miR-185-5p, hsa-miR-186-3p, hsa-miR-186-5p, hsa-miR-187-3p, hsa-miR-18a-3p, hsa-miR-18a-5p, hsa-miR-18b-5p, hsa-miR-1908-5p, hsa-miR-190a-3p, hsa-miR-191-5p, hsa-miR-1910-3p, hsa-miR-1910-5p, hsa-miR-1912-3p, hsa-miR-1914-3p, hsa-miR-1915-3p,
hsa-miR-192-5p, hsa-miR-193b-3p, hsa-miR-194-3p, hsa-miR-195-3p, hsa-miR-195-5p, hsa-miR-196a-3p, hsa-miR-196a-5p, hsa-miR-1976, hsa-miR-19a-3p, hsa-miR-19b-3p, hsa-miR-202-3p, hsa-miR-202-5p, hsa-miR-203a-3p, hsa-miR-205-3p, hsa-miR-2053, hsa-miR-208a-5p, hsa-miR-208b-5p, hsa-miR-20a-5p, hsa-miR-20b-5p, hsa-miR-21-3p, hsa-miR-21-5p, hsa-miR-210-3p, hsa-miR-2110, hsa-miR-2113, hsa-miR-2114-3p,
hsa-miR-2115-3p, hsa-miR-2115-5p, hsa-miR-212-3p, hsa-miR-214-3p, hsa-miR-215-3p, hsa-miR-215-5p, hsa-miR-216a-3p, hsa-miR-216a-5p, hsa-miR-216b-5p, hsa-miR-218-2-3p, hsa-miR-218-5p, hsa-miR-219a-1-3p, hsa-miR-219b-3p, hsa-miR-22-3p, hsa-miR-221-5p, hsa-miR-222-3p, hsa-miR-223-3p, hsa-miR-223-5p, hsa-miR-224-5p, hsa-miR-2276-3p, hsa-miR-2392, hsa-miR-23a-5p, hsa-miR-23b-5p, hsa-miR-24-3p, hsa-miR-2467-3p,
hsa-miR-2467-5p, hsa-miR-25-3p, hsa-miR-2682-5p, hsa-miR-26a-5p, hsa-miR-26b-5p, hsa-miR-27a-3p, hsa-miR-27b-3p, hsa-miR-296-3p, hsa-miR-297, hsa-miR-299-3p, hsa-miR-299-5p, hsa-miR-29b-1-5p, hsa-miR-301a-3p, hsa-miR-301b-3p, hsa-miR-302a-3p, hsa-miR-302b-3p, hsa-miR-302c-3p, hsa-miR-302d-3p, hsa-miR-302e, hsa-miR-302f, hsa-miR-3065-5p, hsa-miR-3074-3p, hsa-miR-3074-5p, hsa-miR-30a-5p, hsa-miR-30b-5p,
hsa-miR-30c-5p, hsa-miR-30d-5p, hsa-miR-30e-5p, hsa-miR-31-5p, hsa-miR-3116, hsa-miR-3120-5p, hsa-miR-3121-3p, hsa-miR-3121-5p, hsa-miR-3122, hsa-miR-3123, hsa-miR-3124-3p, hsa-miR-3125, hsa-miR-3128, hsa-miR-3130-5p, hsa-miR-3133, hsa-miR-3134, hsa-miR-3135b, hsa-miR-3136-3p, hsa-miR-3138, hsa-miR-3141, hsa-miR-3144-3p, hsa-miR-3148, hsa-miR-3150b-3p, hsa-miR-3151-5p, hsa-miR-3157-5p,
hsa-miR-3158-5p, hsa-miR-3160-5p, hsa-miR-3162-3p, hsa-miR-3173-3p, hsa-miR-3175, hsa-miR-3180, hsa-miR-3180-3p, hsa-miR-3184-3p, hsa-miR-3184-5p, hsa-miR-3185, hsa-miR-3187-3p, hsa-miR-3187-5p, hsa-miR-3189-3p, hsa-miR-3190-3p, hsa-miR-3191-5p, hsa-miR-3194-3p, hsa-miR-3196, hsa-miR-32-5p, hsa-miR-3200-5p, hsa-miR-3201, hsa-miR-3202, hsa-miR-320a-3p, hsa-miR-324-3p, hsa-miR-324-5p, hsa-miR-328-3p,
hsa-miR-328-5p, hsa-miR-329-3p, hsa-miR-329-5p, hsa-miR-331-3p, hsa-miR-335-3p, hsa-miR-335-5p, hsa-miR-337-3p, hsa-miR-338-3p, hsa-miR-339-5p, hsa-miR-33a-3p, hsa-miR-342-5p, hsa-miR-34a-5p, hsa-miR-34b-3p, hsa-miR-34b-5p, hsa-miR-3529-5p, hsa-miR-3606-3p, hsa-miR-361-3p, hsa-miR-361-5p, hsa-miR-3612, hsa-miR-3613-3p, hsa-miR-3614-5p, hsa-miR-3615, hsa-miR-3616-3p, hsa-miR-3616-5p, hsa-miR-3617-3p,
hsa-miR-3619-5p, hsa-miR-362-3p, hsa-miR-3622a-5p, hsa-miR-3622b-5p, hsa-miR-363-3p, hsa-miR-3652, hsa-miR-3657, hsa-miR-365a-5p, hsa-miR-365b-5p, hsa-miR-3663-5p, hsa-miR-3664-5p, hsa-miR-3665, hsa-miR-3666, hsa-miR-367-3p, hsa-miR-3670, hsa-miR-3671, hsa-miR-3672, hsa-miR-3674, hsa-miR-3675-5p, hsa-miR-3677-5p, hsa-miR-3680-5p, hsa-miR-3681-3p, hsa-miR-3689d, hsa-miR-3691-3p, hsa-miR-371a-5p,
hsa-miR-371b-5p, hsa-miR-372-3p, hsa-miR-372-5p, hsa-miR-373-3p, hsa-miR-373-5p, hsa-miR-374a-5p, hsa-miR-375-3p, hsa-miR-376c-3p, hsa-miR-377-3p, hsa-miR-377-5p, hsa-miR-378a-5p, hsa-miR-379-5p, hsa-miR-383-3p, hsa-miR-383-5p, hsa-miR-3907, hsa-miR-3913-5p, hsa-miR-3916, hsa-miR-3919, hsa-miR-3925-5p, hsa-miR-3927-5p, hsa-miR-3928-3p, hsa-miR-3929, hsa-miR-3934-3p, hsa-miR-3934-5p, hsa-miR-3942-3p,
hsa-miR-3943, hsa-miR-3944-5p, hsa-miR-3960, hsa-miR-3973, hsa-miR-411-5p, hsa-miR-421, hsa-miR-423-3p, hsa-miR-423-5p, hsa-miR-424-5p, hsa-miR-425-5p, hsa-miR-4251, hsa-miR-4252, hsa-miR-4254, hsa-miR-4255, hsa-miR-4256, hsa-miR-4257, hsa-miR-4261, hsa-miR-4262, hsa-miR-4264, hsa-miR-4267, hsa-miR-4268, hsa-miR-4269, hsa-miR-4271, hsa-miR-4279, hsa-miR-4282,
hsa-miR-4284, hsa-miR-4291, hsa-miR-4293, hsa-miR-4295, hsa-miR-4306, hsa-miR-4307, hsa-miR-4310, hsa-miR-4311, hsa-miR-4318, hsa-miR-432-5p, hsa-miR-4323, hsa-miR-4324, hsa-miR-4330, hsa-miR-4423-3p, hsa-miR-4423-5p, hsa-miR-4424, hsa-miR-4428, hsa-miR-4430, hsa-miR-4432, hsa-miR-4433a-3p, hsa-miR-4433b-3p, hsa-miR-4435, hsa-miR-4438, hsa-miR-4446-5p, hsa-miR-4447,
hsa-miR-4451, hsa-miR-4454, hsa-miR-4455, hsa-miR-4457, hsa-miR-4458, hsa-miR-4464, hsa-miR-4465, hsa-miR-4467, hsa-miR-4472, hsa-miR-4475, hsa-miR-4476, hsa-miR-4477b, hsa-miR-4478, hsa-miR-4481, hsa-miR-4482-5p, hsa-miR-4488, hsa-miR-4491, hsa-miR-4493, hsa-miR-4496, hsa-miR-449c-5p, hsa-miR-4500, hsa-miR-4505, hsa-miR-4509, hsa-miR-450a-1-3p, hsa-miR-4510,
hsa-miR-4514, hsa-miR-4518, hsa-miR-4519, hsa-miR-4522, hsa-miR-4524b-3p, hsa-miR-4528, hsa-miR-4533, hsa-miR-4536-5p, hsa-miR-4537, hsa-miR-454-3p, hsa-miR-455-3p, hsa-miR-4632-3p, hsa-miR-4633-3p, hsa-miR-4634, hsa-miR-4635, hsa-miR-4638-5p, hsa-miR-4639-3p, hsa-miR-4639-5p, hsa-miR-4640-5p, hsa-miR-4643, hsa-miR-4644, hsa-miR-4649-3p, hsa-miR-4650-3p, hsa-miR-4652-3p, hsa-miR-4652-5p,
hsa-miR-4654, hsa-miR-4655-5p, hsa-miR-4657, hsa-miR-4659a-3p, hsa-miR-4659b-3p, hsa-miR-4661-5p, hsa-miR-4667-3p, hsa-miR-4669, hsa-miR-4670-3p, hsa-miR-4672, hsa-miR-4682, hsa-miR-4683, hsa-miR-4685-5p, hsa-miR-4687-5p, hsa-miR-4689, hsa-miR-4691-3p, hsa-miR-4692, hsa-miR-4694-5p, hsa-miR-4695-5p, hsa-miR-4696, hsa-miR-4697-5p, hsa-miR-4701-5p, hsa-miR-4706, hsa-miR-4707-3p, hsa-miR-4708-3p,
hsa-miR-4709-3p, hsa-miR-4710, hsa-miR-4716-5p, hsa-miR-4717-3p, hsa-miR-4719, hsa-miR-4721, hsa-miR-4722-3p, hsa-miR-4722-5p, hsa-miR-4723-5p, hsa-miR-4724-5p, hsa-miR-4725-3p, hsa-miR-4726-3p, hsa-miR-4726-5p, hsa-miR-4727-5p, hsa-miR-4732-5p, hsa-miR-4735-3p, hsa-miR-4735-5p, hsa-miR-4738-5p, hsa-miR-4742-5p, hsa-miR-4743-3p, hsa-miR-4744, hsa-miR-4745-5p, hsa-miR-4747-3p, hsa-miR-4747-5p, hsa-miR-4748,
hsa-miR-4749-5p, hsa-miR-4753-3p, hsa-miR-4755-3p, hsa-miR-4755-5p, hsa-miR-4756-3p, hsa-miR-4758-3p, hsa-miR-4762-3p, hsa-miR-4767, hsa-miR-4768-3p, hsa-miR-4768-5p, hsa-miR-4769-3p, hsa-miR-4769-5p, hsa-miR-4772-5p, hsa-miR-4774-5p, hsa-miR-4775, hsa-miR-4781-3p, hsa-miR-4781-5p, hsa-miR-4784, hsa-miR-4786-3p, hsa-miR-4791, hsa-miR-4793-3p, hsa-miR-4794, hsa-miR-4795-5p, hsa-miR-4799-5p, hsa-miR-4800-5p,
hsa-miR-4802-3p, hsa-miR-4803, hsa-miR-483-3p, hsa-miR-484, hsa-miR-485-3p, hsa-miR-485-5p, hsa-miR-486-3p, hsa-miR-487a-5p, hsa-miR-487b-5p, hsa-miR-488-3p, hsa-miR-490-3p, hsa-miR-490-5p, hsa-miR-491-5p, hsa-miR-493-3p, hsa-miR-497-5p, hsa-miR-498-5p, hsa-miR-4999-3p, hsa-miR-5000-5p, hsa-miR-5001-3p, hsa-miR-5003-3p, hsa-miR-5004-3p, hsa-miR-5006-3p, hsa-miR-5007-3p, hsa-miR-5009-3p, hsa-miR-500a-3p,
hsa-miR-500a-5p, hsa-miR-500b-3p, hsa-miR-501-5p, hsa-miR-5011-5p, hsa-miR-503-3p, hsa-miR-504-3p, hsa-miR-508-5p, hsa-miR-5087, hsa-miR-5089-5p, hsa-miR-5090, hsa-miR-5093, hsa-miR-510-3p, hsa-miR-510-5p, hsa-miR-511-3p, hsa-miR-511-5p, hsa-miR-512-5p, hsa-miR-513a-5p, hsa-miR-513b-5p, hsa-miR-513c-5p, hsa-miR-514b-5p, hsa-miR-516a-3p, hsa-miR-516b-3p, hsa-miR-5189-5p, hsa-miR-5194, hsa-miR-5196-5p,
hsa-miR-5197-3p, hsa-miR-5197-5p, hsa-miR-519a-3p, hsa-miR-519b-3p, hsa-miR-519c-3p, hsa-miR-519d-3p, hsa-miR-519d-5p, hsa-miR-520a-3p, hsa-miR-520b-3p, hsa-miR-520c-3p, hsa-miR-520d-3p, hsa-miR-520d-5p, hsa-miR-520e-3p, hsa-miR-520f-5p, hsa-miR-520g-3p, hsa-miR-520h, hsa-miR-524-5p, hsa-miR-526b-5p, hsa-miR-539-3p, hsa-miR-539-5p, hsa-miR-541-5p, hsa-miR-543, hsa-miR-544a, hsa-miR-544b, hsa-miR-548a-5p,
hsa-miR-548ab, hsa-miR-548ac, hsa-miR-548ad-5p, hsa-miR-548ae-3p, hsa-miR-548ae-5p, hsa-miR-548ag, hsa-miR-548ah-3p, hsa-miR-548ai, hsa-miR-548aj-3p, hsa-miR-548aj-5p, hsa-miR-548ak, hsa-miR-548am-3p, hsa-miR-548am-5p, hsa-miR-548an, hsa-miR-548ap-5p, hsa-miR-548aq-3p, hsa-miR-548aq-5p, hsa-miR-548ar-5p, hsa-miR-548as-5p, hsa-miR-548at-5p, hsa-miR-548au-5p, hsa-miR-548av-3p, hsa-miR-548av-5p, hsa-miR-548aw, hsa-miR-548ay-5p,
hsa-miR-548b-5p, hsa-miR-548ba, hsa-miR-548bb-3p, hsa-miR-548bb-5p, hsa-miR-548c-5p, hsa-miR-548d-3p, hsa-miR-548d-5p, hsa-miR-548f-5p, hsa-miR-548g-3p, hsa-miR-548g-5p, hsa-miR-548h-3p, hsa-miR-548h-5p, hsa-miR-548i, hsa-miR-548j-3p, hsa-miR-548j-5p, hsa-miR-548k, hsa-miR-548m, hsa-miR-548n, hsa-miR-548o-5p, hsa-miR-548q, hsa-miR-548s, hsa-miR-548w, hsa-miR-548x-3p, hsa-miR-548x-5p, hsa-miR-548y,
hsa-miR-548z, hsa-miR-550a-3-5p, hsa-miR-550a-5p, hsa-miR-550b-2-5p, hsa-miR-552-3p, hsa-miR-555, hsa-miR-5581-3p, hsa-miR-5582-5p, hsa-miR-5584-5p, hsa-miR-5587-5p, hsa-miR-5589-5p, hsa-miR-559, hsa-miR-5591-3p, hsa-miR-562, hsa-miR-567, hsa-miR-5681b, hsa-miR-5683, hsa-miR-5692a, hsa-miR-5693, hsa-miR-5694, hsa-miR-5695, hsa-miR-5697, hsa-miR-5698, hsa-miR-5699-5p, hsa-miR-570-3p,
hsa-miR-570-5p, hsa-miR-572, hsa-miR-573, hsa-miR-574-5p, hsa-miR-576-3p, hsa-miR-577, hsa-miR-578, hsa-miR-5787, hsa-miR-580-3p, hsa-miR-582-5p, hsa-miR-584-5p, hsa-miR-586, hsa-miR-588, hsa-miR-589-3p, hsa-miR-590-3p, hsa-miR-592, hsa-miR-595, hsa-miR-596, hsa-miR-597-5p, hsa-miR-604, hsa-miR-607, hsa-miR-6073, hsa-miR-6074, hsa-miR-6077, hsa-miR-6079,
hsa-miR-6086, hsa-miR-609, hsa-miR-6090, hsa-miR-610, hsa-miR-612, hsa-miR-6124, hsa-miR-6125, hsa-miR-6127, hsa-miR-6129, hsa-miR-6130, hsa-miR-6131, hsa-miR-6133, hsa-miR-6134, hsa-miR-615-3p, hsa-miR-616-5p, hsa-miR-619-3p, hsa-miR-619-5p, hsa-miR-623, hsa-miR-624-3p, hsa-miR-628-5p, hsa-miR-629-5p, hsa-miR-630, hsa-miR-636, hsa-miR-642a-3p, hsa-miR-642a-5p,
hsa-miR-642b-3p, hsa-miR-647, hsa-miR-648, hsa-miR-6499-3p, hsa-miR-650, hsa-miR-6500-3p, hsa-miR-6500-5p, hsa-miR-6501-5p, hsa-miR-6504-3p, hsa-miR-6506-5p, hsa-miR-6507-3p, hsa-miR-651-3p, hsa-miR-6510-3p, hsa-miR-6511a-5p, hsa-miR-6511b-5p, hsa-miR-6512-3p, hsa-miR-6512-5p, hsa-miR-6513-3p, hsa-miR-6513-5p, hsa-miR-6516-5p, hsa-miR-652-5p, hsa-miR-657, hsa-miR-660-3p, hsa-miR-661, hsa-miR-663a,
hsa-miR-664a-5p, hsa-miR-665, hsa-miR-670-3p, hsa-miR-6715a-3p, hsa-miR-6715b-5p, hsa-miR-6716-5p, hsa-miR-6719-3p, hsa-miR-6720-5p, hsa-miR-6722-5p, hsa-miR-6727-3p, hsa-miR-6728-3p, hsa-miR-6731-5p, hsa-miR-6734-5p, hsa-miR-6736-3p, hsa-miR-6738-5p, hsa-miR-6741-3p, hsa-miR-6742-5p, hsa-miR-6744-5p, hsa-miR-6746-5p, hsa-miR-6747-3p, hsa-miR-6748-5p, hsa-miR-6758-5p, hsa-miR-6759-3p, hsa-miR-6759-5p, hsa-miR-6760-5p,
hsa-miR-6762-3p, hsa-miR-6762-5p, hsa-miR-6764-5p, hsa-miR-6768-5p, hsa-miR-6769a-3p, hsa-miR-6770-3p, hsa-miR-6770-5p, hsa-miR-6771-5p, hsa-miR-6772-5p, hsa-miR-6773-3p, hsa-miR-6775-5p, hsa-miR-6776-5p, hsa-miR-6778-3p, hsa-miR-6778-5p, hsa-miR-6779-3p, hsa-miR-6780b-5p, hsa-miR-6787-3p, hsa-miR-6787-5p, hsa-miR-6790-3p, hsa-miR-6791-3p, hsa-miR-6793-3p, hsa-miR-6793-5p, hsa-miR-6794-3p, hsa-miR-6795-5p, hsa-miR-6796-3p,
hsa-miR-6796-5p, hsa-miR-6799-5p, hsa-miR-6800-3p, hsa-miR-6804-5p, hsa-miR-6807-5p, hsa-miR-6808-5p, hsa-miR-6809-3p, hsa-miR-6809-5p, hsa-miR-6811-5p, hsa-miR-6815-3p, hsa-miR-6815-5p, hsa-miR-6816-3p, hsa-miR-6816-5p, hsa-miR-6817-3p, hsa-miR-6817-5p, hsa-miR-6820-5p, hsa-miR-6821-3p, hsa-miR-6823-3p, hsa-miR-6823-5p, hsa-miR-6825-5p, hsa-miR-6826-5p, hsa-miR-6829-3p, hsa-miR-6829-5p, hsa-miR-6830-3p, hsa-miR-6832-5p,
hsa-miR-6833-3p, hsa-miR-6833-5p, hsa-miR-6836-3p, hsa-miR-6837-5p, hsa-miR-6838-5p, hsa-miR-6839-3p, hsa-miR-6840-3p, hsa-miR-6842-3p, hsa-miR-6843-3p, hsa-miR-6845-5p, hsa-miR-6847-3p, hsa-miR-6848-3p, hsa-miR-6849-3p, hsa-miR-6851-5p, hsa-miR-6856-5p, hsa-miR-6858-5p, hsa-miR-6859-5p, hsa-miR-6860, hsa-miR-6864-3p, hsa-miR-6865-3p, hsa-miR-6865-5p, hsa-miR-6866-5p, hsa-miR-6867-5p, hsa-miR-6869-5p, hsa-miR-6870-5p,
hsa-miR-6872-3p, hsa-miR-6873-3p, hsa-miR-6873-5p, hsa-miR-6874-5p, hsa-miR-6875-3p, hsa-miR-6876-5p, hsa-miR-6882-5p, hsa-miR-6884-5p, hsa-miR-6885-5p, hsa-miR-6887-5p, hsa-miR-6888-3p, hsa-miR-6888-5p, hsa-miR-6889-3p, hsa-miR-6890-3p, hsa-miR-6891-5p, hsa-miR-6893-5p, hsa-miR-6894-5p, hsa-miR-7-5p, hsa-miR-708-5p, hsa-miR-7106-5p, hsa-miR-7108-3p, hsa-miR-7109-5p, hsa-miR-711, hsa-miR-7110-3p, hsa-miR-7111-5p,
hsa-miR-7113-5p, hsa-miR-7114-5p, hsa-miR-7151-3p, hsa-miR-7152-5p, hsa-miR-7153-3p, hsa-miR-7154-3p, hsa-miR-7155-3p, hsa-miR-7157-5p, hsa-miR-7160-5p, hsa-miR-7162-3p, hsa-miR-7162-5p, hsa-miR-744-3p, hsa-miR-744-5p, hsa-miR-7515, hsa-miR-758-5p, hsa-miR-761, hsa-miR-764, hsa-miR-765, hsa-miR-766-3p, hsa-miR-766-5p, hsa-miR-7702, hsa-miR-7703, hsa-miR-7705, hsa-miR-7706, hsa-miR-7847-3p,
hsa-miR-7851-3p, hsa-miR-7854-3p, hsa-miR-7856-5p, hsa-miR-7977, hsa-miR-8054, hsa-miR-8055, hsa-miR-8062, hsa-miR-8066, hsa-miR-8068, hsa-miR-8070, hsa-miR-8072, hsa-miR-8073, hsa-miR-8085, hsa-miR-874-3p, hsa-miR-875-3p, hsa-miR-877-5p, hsa-miR-885-5p, hsa-miR-922, hsa-miR-92a-2-5p, hsa-miR-92a-3p, hsa-miR-92b-3p, hsa-miR-93-3p, hsa-miR-93-5p, hsa-miR-935, hsa-miR-939-3p,
hsa-miR-940, hsa-miR-942-5p, hsa-miR-95-3p, hsa-miR-9500, hsa-miR-98-5p, hsa-miR-99a-3p, hsa-miR-99b-3p
